Organism: Homo sapiens
Source: miEAA, miRTarBase mature

microRNAs (1):
hsa-miR-185-5p

microRNA set: DENND2A
